ZBTB11 (zinc finger and BTB domain containing 11)
Homo sapiens, ChEA3 tissue library, innate immunity

Content: genes co-expressed with the factor in samples of this tissue

Co-expressed genes (300):
KLHL15, PCF11, STAG1, CREBRF, YTHDF3, SIRT1, PPM1D, FNDC7, MRPS31P2, TRIM75, ANKRD31, CEP162, WASHC2A, SBNO1, AFF4, WASHC2C, INTS2, NPY1R, MYH2, SNAPC1, PTP4A2P1, GOLGA6A, TNFRSF10D, RP11-35N6.6, TUFT1,
CDKL4, NUTM2F, RMND5A, NAALAD2, PCDH19, ZNF721, RPSAP44, SON, HMGB1P20, MRPS15P1, RP11-2C24.5, ATG14, BEND3P3, C1orf116, GAGE10, HSD11B2, PIWIL2, FNIP1, TOGARAM1, RPS15AP36, TRIM64, TRIM64EP, NPIPB6, HNRNPCP1, IRS4,
DDX3X, OOSP1, WNT11, RP11-104H15.12, POLR2A, BPTF, CYP2U1, GHC-602D8.2, ASH1L, HSPA4, PDPK1, HSFY3P, CHD1, ELOVL4, LIN52, TPTE2, KLHL24, SRD5A2, AC006486.9, KRTAP5-1, DNAJA1, SSXP10, MEX3C, SOST, RP11-849F2.7,
SPDYA, BAAT, IKZF5, ERCC6L2, CFAP53, IMPG1, UBR1, MYSM1, CUL3, UBR5, GET4, IL31, LGR5, GOLGA6B, DLX2, DNAJC27, THUMPD1, TRAPPC8, MAP3K19, CNTF, TXLNG, SLC25A31, AC073052.1, ZKSCAN8P2, ANKRD26P1,
SCAF8, SLC25A52, LVRN, LMTK2, FBXW7, TIGD3, HAO2, NPIPB7, HRK, MYH1, TINCR, UVRAG, TGM4, NAA16, COX11P1, GLYR1, SLMAP, SPTY2D1, ZBTB2, LCORL, SNX16, RNASEH1P1, HOXC13, CTD-2666L21.1, POU1F1,
GRIN2C, DNAH10, LARP4, CFAP20, TET3, HELQ, GRTP1, YOD1, BHLHA15, RRN3, RIOK3, EIF3A, PUM1, LATS2, CEP85L, PAXBP1, UCP1, MED1, TRIP11, RPL23AP80, SLC25A20P1, SMG1P2, TEKT1, TENT4B, OIT3,
TTC41P, SNIP1, EP300, SCML2, TPRX2, PLA2G12B, PPP6R3, ZNF207, CHD2, OVGP1, OR6E1P, AC010731.4, CHM, ATP6V1C1, ENTPD3, OVOL3, HSPH1, SOCS5, POLG2, KANSL1L, LEMD3, C2orf66, KRT18P17, LRRC66, YTHDC1,
CTRB2, OLFM5P, PLK2, YY1, ATAD5, CPEB4, GPRC5C, ZNF322, CFAP210, MAGEA6, AP000648.6, EPC1, MIER3, FGF2, KRT8P11, BEST2, LNP1, USP32, GUCY2C, OPALIN, ASCC3, RP11-358N4.6, RP11-175I6.1, MAGEB17, CCNT1,
GABRR2, JPH1, PARD6G, PYY, PP2D1, AC018804.6, RP11-50D9.4, CAMSAP3, PRP4K, BDP1, GAL3ST1, ASXL2, KANSL1, SMG1P5, RP11-61N20.3, ATF7IP, RRAGC, NUP58, VN1R67P, PKN2, DADB-110M10.7, XXBAC-BPG32J3.19, HELZ, SF3B1, VN1R13P,
NPIPB9, HSP90AB2P, YTHDF1, LTN1, WAC, RP11-589C21.2, RPSAP52, ZKSCAN8P1, SYNRG, PPP1CC, RBM39, POLH, OR5AU1, CTB-134H23.2, ATXN1L, RP11-11A9.1, ARL5AP3, AK9, FUBP1, EDA2R, RP11-69M1.4, ANKHD1, DAMA-236L13.19, RRP15, ERAS,
RP11-40H19.1, RSRC2, CRKL, ARFGEF1, NUFIP2, PCDH11Y, ATG2B, ZNF644, UBR3, LRPPRC, CLDN2, NOAZFP, SMG1, TRPM7, TNXB, SDE2, DNA2, RP11-213G2.3, RSL1D1, TMPRSS9, GAST, RAPGEF6, KCTD8, HCFC2, VXN,
RBM27, TTC36, AC017104.4, ATF1, SUPV3L1, KHDC4, ZNF367, LATS1, ARFGEF2, ODF4, ADAM5, BCLAF1, EVPLL, RP11-313I2.7, DNAJA1P6, RP11-407N17.3, ZC3H18, TSGA10, CYCSP32, UBAP2, SENP3-EIF4A1, FGF18, TAF3, AQP10, WRN
